Organism: Schizosaccharomyces pombe
Source: PomBase single-locus phenotype annotations

Genes whose perturbation gives this phenotype (17):
- SPOM_SPNCRNA.1122 (ncRNA): SPNCRNA.1122delta (deletion, cell growth assay) PMID:34984977
- tco89 (TORC1 subunit Tco89): tco89delta (deletion, cell growth assay) PMID:34984977
- tfs1 (transcription elongation factor Tfs1): tfs1delta (deletion, cell growth assay) PMID:34984977
- fmp40 (adenylyltransferase): sel0delta (deletion, cell growth assay) PMID:34984977
- sck2 (serine/threonine protein kinase S6K family Sck2): sck2delta (deletion, cell growth assay) PMID:34984977
- SPOM_SPAC683.02C (zf-CCHC type zinc finger protein): SPAC683.02cdelta (deletion, cell growth assay) PMID:34984977
- tps3 (alpha,alpha-trehalose-phosphate synthase): tps3delta (deletion, cell growth assay) PMID:34984977
- ppi1 (cyclophilin family peptidyl-prolyl cis-trans isomerase Cyp2): ppi1delta (deletion, cell growth assay) PMID:34984977
- SPOM_SPCP31B10.02 (uncharacterized protein): SPCP31B10.02delta (deletion, cell growth assay) PMID:34984977
- erm1 (metallopeptidase 1): erm1delta (deletion, cell growth assay) PMID:34984977
- SPOM_SPBC16C6.01C (lysine methyltransferase): SPBC16C6.01cdelta (deletion, cell growth assay) PMID:34984977
- SPOM_SPAC694.02 (DDL60-like DEAD/DEAH box helicase): SPAC694.02delta (deletion, cell growth assay) PMID:34984977
- hgh1 (protein hgh1): hgh1delta (deletion, cell growth assay) PMID:34984977
- wis1 (mitogen-activated protein kinase kinase Wis1): wis1delta (deletion, cell growth assay) PMID:34984977
- rst2 (DNA-binding transcription factor, glucose starvation sensing, Rst2): rst2delta (deletion, cell growth assay) PMID:34984977
- sce3 (translation initiation factor): sce3delta (deletion, cell growth assay) PMID:34984977
- mug151 (transcriptional regulator HCNGP-like protein): mug151delta (deletion, cell growth assay) PMID:34984977

Phenotype: resistance to calcofluor and potassium chloride
An increased chemical resistance phenotype observed in the vegetative growth phase of the life cycle in which cells grow in the presence of higher concentrations of calcofluor and potassium chloride than normal.
Identifier: FYPO:0009045
Synonyms: resistance to calcofluor and potassium chloride during vegetative growth; resistance to calcofluor and potassium chloride in combination; resistant to calcofluor and potassium chloride
Parent terms: is a increased resistance to chemical during vegetative growth
